Gene list: EVL
Species: Danio rerio
Database: FishEnrichr library Anatomy GeneRIF Predicted zscore
Set type: genes predicted for the term from their co-expression with genes already linked to it

Genes (53):
- klf17 (KLF transcription factor 17)
- snai1a (snail family zinc finger 1a)
- mxtx2 (mix-type homeobox gene 2)
- hmmr (hyaluronan mediated motility receptor)
- sox11b (SRY-box transcription factor 11b)
- irx7 (iroquois homeobox 7)
- metap2b (methionyl aminopeptidase 2b)
- fgfr1a (fibroblast growth factor receptor 1a)
- plxnb2a.1 (plexin b2a, tandem duplicate 1)
- cd2ap (CD2 associated protein)
- grhl3 (grainyhead like transcription factor 3)
- cyp11a1.1 (cytochrome P450 family 11 subfamily A member 1, tandem duplicate 1)
- lnx2b (ligand of numb-protein X 2b)
- anln (anillin, actin binding protein)
- nanog (nanog homeobox)
- ctcf (CCCTC-binding factor (zinc finger protein))
- cdh1 (cadherin 1, type 1, E-cadherin (epithelial))
- jupa (junction plakoglobin a)
- vangl2 (VANGL planar cell polarity protein 2)
- uhrf1 (ubiquitin-like with PHD and ring finger domains 1)
- ddx39ab (DExD-box helicase 39Ab)
- smarca4a (SWI/SNF related BAF chromatin remodeling complex subunit ATPase 4a)
- ism1 (isthmin 1)
- gna13b (G protein subunit alpha 13b)
- tp53 (tumor protein p53)
- epcam (epithelial cell adhesion molecule)
- her11 (hairy-related 11)
- tbx16 (T-box transcription factor 16)
- tdgf1 (teratocarcinoma-derived growth factor 1)
- rbmx (RNA binding motif protein X-linked)
- etv4 (ETS variant transcription factor 4)
- tjp3 (tight junction protein 3)
- hdac1 (histone deacetylase 1)
- rac1a (Rac family small GTPase 1a)
- sae1 (SUMO1 activating enzyme subunit 1)
- akap12b (A-kinase anchoring protein 12b)
- cldnb (claudin b)
- wls (Wnt ligand secretion mediator)
- amotl2a (angiomotin like 2a)
- dvl2 (dishevelled segment polarity protein 2)
- myh9a (myosin, heavy chain 9a, non-muscle)
- mych (myelocytomatosis oncogene homolog)
- ccnd1 (cyclin D1)
- fbl (fibrillarin rRNA 2'-O-methyltransferase)
- sall4 (spalt-like transcription factor 4)
- cldne (claudin e)
- chd7 (chromodomain helicase DNA binding protein 7)
- gdf3 (growth differentiation factor 3)
- gpc4 (glypican 4)
- her5 (hairy-related 5)
- vgll4l (vestigial like 4 like)
- net1 (neuroepithelial cell transforming 1)
- fzd7b (frizzled class receptor 7b)
